Compounds and their targets, Probes & Drugs
Organism: Homo sapiens

PD084698: HDAC1 (biochemical pActivity 7.92); KCNH2 (biochemical pActivity 5.81)
PD082391: HDAC1 (biochemical pActivity 7.92); KCNH2 (biochemical pActivity 5.83)
PD085385: HDAC1 (biochemical pActivity 7.92; cellular pActivity 7.91)
PD083834: HDAC1 (biochemical pActivity 7.96); KCNH2 (cellular pActivity 5.43)
PD085024: HDAC1 (biochemical pActivity 8.0; cellular pActivity 8.01)
PD085087: HDAC1 (biochemical pActivity 8.0; cellular pActivity 8.01)
PD187433: HDAC1 (biochemical pActivity 8.1)
PD187434: HDAC1 (biochemical pActivity 8.22)
PD183238: HDAC1 (biochemical pActivity 8.3)
CM-1758: HDAC1 (biochemical pActivity 8.3); HDAC6 (biochemical pActivity 6.9)
PD083490: HDAC1 (biochemical pActivity 8.4)
PD082241: HDAC1 (biochemical pActivity 8.52)
PD084587: HDAC1 (biochemical pActivity 8.7); KCNH2 (biochemical pActivity 4.98)
PD085307: HDAC1 (biochemical pActivity 8.7); KCNH2 (biochemical pActivity 5.13)
PD082155: HDAC1 (biochemical pActivity 8.74); HDAC6 (biochemical pActivity 5.5)
PD083354: HDAC1 (biochemical pActivity 8.82)
PD083739: HDAC1 (biochemical pActivity 8.89); KCNH2 (biochemical pActivity 5.07)
BOCODEPSIN: HDAC1 (biochemical pActivity 8.92); HDAC2 (cellular pActivity 8.62); HDAC3 (cellular pActivity 8.7)
SK-683: HDAC1 (biochemical pActivity 9.0)
PD085201: HDAC1 (biochemical pActivity 9.0); HDAC6 (biochemical pActivity 6.19)
PD085203: HDAC1 (biochemical pActivity 9.0); KCNH2 (biochemical pActivity 5.0)
PD178392: HDAC1 (cellular pActivity 4.28); HDAC4 (cellular pActivity 4.51); HDAC6 (cellular pActivity 5.41)
NICOXAMAT: HDAC1 (cellular pActivity 4.46); HDAC6 (cellular pActivity 6.17); TYR (inhibitor)
PD142069: HDAC1 (cellular pActivity 5.07)
PD171987: HDAC1 (cellular pActivity 5.08); HDAC3 (cellular pActivity 6.19); HDAC6 (cellular pActivity 6.42)
PD179101: HDAC1 (cellular pActivity 5.1); HDAC2 (cellular pActivity 5.1)
PD134146: HDAC1 (cellular pActivity 5.4); HDAC2 (cellular pActivity 5.9); HDAC6 (cellular pActivity 7.2)
PD179100: HDAC1 (cellular pActivity 5.47); HDAC2 (cellular pActivity 5.47)
PD183237: HDAC1 (cellular pActivity 5.55); HDAC2 (cellular pActivity 5.55)
PD216195: HDAC1 (cellular pActivity 5.58); HDAC3 (cellular pActivity 6.49); HDAC2 (cellular pActivity 5.76)
PD171988: HDAC1 (cellular pActivity 5.65); HDAC3 (cellular pActivity 6.12)
PD134140: HDAC1 (cellular pActivity 5.67); HDAC2 (cellular pActivity 5.62); HDAC6 (cellular pActivity 7.02)
PD171985: HDAC1 (cellular pActivity 5.8); HDAC3 (cellular pActivity 6.25)
PD171978: HDAC1 (cellular pActivity 5.95); HDAC3 (cellular pActivity 5.97); HDAC6 (cellular pActivity 5.44)
PD186774: HDAC1 (cellular pActivity 6.0)
PD142070: HDAC1 (cellular pActivity 6.04)
PD171983: HDAC1 (cellular pActivity 6.09); HDAC3 (cellular pActivity 6.02); HDAC6 (cellular pActivity 5.51)
PD142067: HDAC1 (cellular pActivity 6.15)
PD183368: HDAC1 (cellular pActivity 6.25); HDAC2 (cellular pActivity 6.25)
PD216193: HDAC1 (cellular pActivity 6.36); HDAC3 (cellular pActivity 6.8); HDAC2 (cellular pActivity 6.51)
